# Small_Intestine-fibroblast

Organism: Homo sapiens
Source: Harmonizome dataset Tabula Sapiens Gene-Cell Associations
Set type: cell type
Association: gene-cell type associations by differential expression of gene across cell types
Measurement: gene expression by RNA-seq

fibroblast from small intestine associated with CL_0000057 (Tabula Sapiens)

Genes (100):
- ADAMDEC1 (ADAM like decysin 1)
- FGF4 (fibroblast growth factor 4)
- MAB21L2 (mab-21 like 2)
- MROH8 (maestro heat like repeat family member 8)
- PTGDR2 (prostaglandin D2 receptor 2)
- TRPA1 (transient receptor potential cation channel subfamily A member 1)
- ADPRHL1 (ADP-ribosylhydrolase like 1)
- PHLDA1 (pleckstrin homology like domain family A member 1)
- PTCH1 (patched 1)
- GEM (GTP binding protein overexpressed in skeletal muscle)
- FOXF1 (forkhead box F1)
- LY6H (lymphocyte antigen 6 family member H)
- LTBP4 (latent transforming growth factor beta binding protein 4)
- C1QTNF3 (C1q and TNF related 3)
- IL33R (interleukin 33 receptor)
- SCUBE1 (signal peptide, CUB domain and EGF like domain containing 1)
- CCDC71L (coiled-coil domain containing 71 like)
- IGFBP6 (insulin like growth factor binding protein 6)
- SEMA3E (semaphorin 3E)
- FOXF2 (forkhead box F2)
- CCDC102B (coiled-coil domain containing 102B)
- PDK4 (pyruvate dehydrogenase kinase 4)
- SPON2 (spondin 2)
- HIPK4 (homeodomain interacting protein kinase 4)
- UAP1 (UDP-N-acetylglucosamine pyrophosphorylase 1)
- SHISA3 (shisa family member 3)
- TOX2 (TOX high mobility group box family member 2)
- CCL8 (C-C motif chemokine ligand 8)
- TNXB (tenascin XB)
- VASH2 (vasohibin 2)
- PRPS2 (phosphoribosyl pyrophosphate synthetase 2)
- TPM1 (tropomyosin 1)
- HOXA5 (homeobox A5)
- TNFRSF10D (TNF receptor superfamily member 10d)
- ITGA10 (integrin subunit alpha 10)
- FOXL1 (forkhead box L1)
- PRKAR2B (protein kinase cAMP-dependent type II regulatory subunit beta)
- ABCA3 (ATP binding cassette subfamily A member 3)
- HACD1 (3-hydroxyacyl-CoA dehydratase 1)
- ADGRL3 (adhesion G protein-coupled receptor L3)
- MMP11 (matrix metallopeptidase 11)
- ANGPTL4 (angiopoietin like 4)
- DCBLD1 (discoidin, CUB and LCCL domain containing 1)
- NREP (neuronal regeneration related protein)
- GREM1 (gremlin 1, DAN family BMP antagonist)
- MYOM1 (myomesin 1)
- CACNA2D2 (calcium voltage-gated channel auxiliary subunit alpha2delta 2)
- NRL (neural retina leucine zipper)
- EHHADH (enoyl-CoA hydratase and 3-hydroxyacyl CoA dehydrogenase)
- DDR2 (discoidin domain receptor tyrosine kinase 2)
- KHK (ketohexokinase)
- FXYD2 (FXYD domain containing ion transport regulator 2)
- SLC8A1 (solute carrier family 8 member A1)
- CSTB (cystatin B)
- BAMBI (BMP and activin membrane bound inhibitor)
- GSTM3 (glutathione S-transferase mu 3)
- LAMB1 (laminin subunit beta 1)
- RAB11FIP3 (RAB11 family interacting protein 3)
- PYGM (glycogen phosphorylase, muscle associated)
- MYH7B (myosin heavy chain 7B)
- NAV1 (neuron navigator 1)
- FBN1 (fibrillin 1)
- GATM (glycine amidinotransferase)
- CRISPLD2 (cysteine rich secretory protein LCCL domain containing 2)
- CYGB (cytoglobin)
- TCAP (titin-cap)
- TMEM38A (transmembrane protein 38A)
- ACTN2 (actinin alpha 2)
- WNT2B (Wnt family member 2B)
- POPDC1 (popeye domain cAMP effector 1)
- APOA1 (apolipoprotein A1)
- SLC25A4 (solute carrier family 25 member 4)
- GADD45G (growth arrest and DNA damage inducible gamma)
- LDB3 (LIM domain binding 3)
- APOC1 (apolipoprotein C1)
- ROM1 (retinal outer segment membrane protein 1)
- NKX3-1 (NK3 homeobox 1)
- TXNDC5 (thioredoxin domain containing 5)
- SOX6 (SRY-box transcription factor 6)
- PBLD (phenazine biosynthesis like protein domain containing)
- NEBL (nebulette)
- LAPTM4B (lysosomal protein transmembrane 4 beta)
- ATP1B2 (ATPase Na+/K+ transporting subunit beta 2)
- CNFN (cornifelin)
- ACP5 (acid phosphatase 5, tartrate resistant)
- AKR1B1 (aldo-keto reductase family 1 member B)
- OBSCN (obscurin, cytoskeletal calmodulin and titin-interacting RhoGEF)
- CRYZ (crystallin zeta)
- PKIA (cAMP-dependent protein kinase inhibitor alpha)
- MAMDC2 (MAM domain containing 2)
- WFDC1 (WAP four-disulfide core domain 1)
- NEXN (nexilin F-actin binding protein)
- CRYAB (crystallin alpha B)
- AK4 (adenylate kinase 4)
- PFKP (phosphofructokinase, platelet)
- HSPB7 (heat shock protein family B (small) member 7)
- PPP1R12B (protein phosphatase 1 regulatory subunit 12B)
- EMC10 (ER membrane protein complex subunit 10)
- MLLT11 (MLLT11 transcription factor 7 cofactor)
- SERPINE2 (serpin family E member 2)
